Organism: Rattus norvegicus
Source: Rat Genome Database disease ontology annotations
Evidence codes: ISO sequence orthology; ISS sequence or structural similarity

Genes annotated directly (5):
- Abcb1a (ATP binding cassette subfamily B member 1A): susceptibility, ISO PMID:25918995
- Cacng8 (calcium voltage-gated channel auxiliary subunit gamma 8): ISS from MouseDO
- Drd4 (dopamine receptor D4): ISO PMID:17587443 | susceptibility, ISO PMID:26648004
- Htr1b (5-hydroxytryptamine receptor 1B): susceptibility, ISO PMID:9819067
- Maoa (monoamine oxidase A): ISO from CTD PMID:12161658

Shown not to apply (1):
- Htr1b : no association, ISO PMID:11751038; ISO PMID:20575831

Disease: antisocial personality disorder
A personality disorder that involves a pervasive pattern of disregard for, and violation of, the rights of others that begins in childhood or early adolescence and continues into adulthood.
Identifier: DOID:10939
Synonyms: antisocial behavior; Antisocial Behavior Following Childhood Maltreatment, Susceptibility To; Antisocial Personalities; Antisocial Personality; Antisocial Personality Disorders; asocial personality
Parent terms: is a personality disorder
